Organism: Homo sapiens
Source: Harmonizome dataset HPO Gene-Disease Associations
Set type: phenotype
Association: gene-phenotype associations by mapping disease genes to disease phenotypes
Measurement: association by data aggregation

Genes (24):
- ATP1A3 (ATPase Na+/K+ transporting subunit alpha 3)
- ATP7A (ATPase copper transporting alpha)
- CAMTA1 (calmodulin binding transcription activator 1)
- CREBBP (CREB binding lysine acetyltransferase)
- CYP2U1 (cytochrome P450 family 2 subfamily U member 1)
- EIF2B1 (eukaryotic translation initiation factor 2B subunit alpha)
- EIF2B2 (eukaryotic translation initiation factor 2B subunit beta)
- EIF2B3 (eukaryotic translation initiation factor 2B subunit gamma)
- EIF2B4 (eukaryotic translation initiation factor 2B subunit delta)
- EIF2B5 (eukaryotic translation initiation factor 2B subunit epsilon)
- HERC2 (HECT and RLD domain containing E3 ubiquitin protein ligase 2)
- MGAT2 (alpha-1,6-mannosyl-glycoprotein 2-beta-N-acetylglucosaminyltransferase)
- MTFMT (mitochondrial methionyl-tRNA formyltransferase)
- PCNA (proliferating cell nuclear antigen)
- PDHX (pyruvate dehydrogenase complex component X)
- PLA2G6 (phospholipase A2 group VI)
- PRNP (prion protein (Kanno blood group))
- RNF170 (ring finger protein 170)
- RUBCN (rubicon autophagy regulator)
- SGCA (sarcoglycan alpha)
- SHANK3 (SH3 and multiple ankyrin repeat domains 3)
- STUB1 (STIP1 homology and U-box containing protein 1)
- SUCLG1 (succinate-CoA ligase GDP/ADP-forming subunit alpha)
- TPI1 (triosephosphate isomerase 1)

Set: unsteady gait
Link: http://compbio.charite.de/hpoweb/showterm?id=HP:0002317
